Organism: Caenorhabditis elegans
Source: Gene Ontology annotations
Aspect: biological process
Evidence codes: IBA biological aspect of ancestor; IMP mutant phenotype

Genes annotated directly (3):
- F54F2.7 (uncharacterized protein): involved in, IBA
- itr-1 (Inositol 1,4,5-trisphosphate receptor itr-1): involved in, IMP PMID:15498499
- unc-115 (Actin-binding lim zn-finger protein limatin involved in axon guidance): involved in, IMP PMID:15923631

GO term: regulation of filopodium assembly
Any process that modulates the frequency, rate or extent of the assembly of a filopodium, a thin, stiff protrusion extended by the leading edge of a motile cell such as a crawling fibroblast or amoeba, or an axonal growth cone.
Identifier: GO:0051489
Synonyms: regulation of filopodia biosynthesis; regulation of filopodia formation; regulation of filopodium formation
Parent terms: is a regulation of plasma membrane bounded cell projection assembly
Regulates: regulates filopodium assembly
